COLO 684
Homo sapiens, Enrichr library DepMap CRISPR GeneDependency CellLines 2023

Set type: genes whose CRISPR knockout reduces the fitness of a cancer cell line
Resource: https://depmap.org/

Genes (463):
COPRS, THRAP3, HDAC1, DYDC1, BRCA2, MYO9B, SMG1, MRPL54, MRPL17, HNRNPA2B1, COG6, RAD52, DEFB129, CCDC30, BET1, TOX4, PCMTD1, SPCS1, CTDNEP1, YEATS2, MRPL9, NPM1, EXOC8, NKAPD1, MRPS15,
AHSA1, RALA, GFM1, TRUB2, SOX4, PPCS, MAN1A2, MED10, NUP188, NAA38, CCNE2, HNRNPA0, ARL10, CAND1, PRKAR2A, MRPL15, VPS54, IMMT, RPL6, CEPT1, KMT2E, E2F1, NOA1, MRPS9, FAM222B,
MYCBP, MRPS33, SUZ12, KRT8, SOS1, ADAM32, DNAJA1, TGFBR1, EEFSEC, MTMR2, ORC2, DNAJC19, MRPL1, ATP5MGL, TTC14, BAZ1B, TWF1, MICOS13, YWHAZ, HIKESHI, UBE2Q1, MRM2, COA3, AURKAIP1, EP300,
MAPKAP1, ZNF69, DNAAF5, FOXK1, KCNC1, INTS13, PTAR1, RPL23A, ZNF486, WHAMM, FBLIM1, INTS4, MCF2L, TEFM, PCNP, IPPK, ST13, NUP58, NSMCE2, COXFA4, TXNRD1, MRPL50, ZC3H12C, DARS2, ACAD9,
SMARCD1, EEF1A1, PHF12, MDM4, ATP5MG, NDUFA10, KIF14, ESYT1, KIFBP, POLR2M, XRCC2, SUMO2, LPGAT1, COIL, RARS2, SLC31A1, RAD9B, SEPHS2, COA6, XPNPEP3, PARL, ZNF91, MRPS18B, CA5A, RHBDF1,
MRPL14, PPP3CB, ABHD17A, ZFP36L2, MEPE, MRPL20, TRIM61, RCC1L, PIK3R1, NACA2, MRPL16, RPL22L1, TFB1M, PAXIP1, TEN1, EED, RAB1A, TMEM50B, TADA2A, AP1S2, LARP4, ATRX, CORO6, ARPC5, GLRX5,
SFTPA1, NDUFAF5, RCOR1, CFAP97D1, MRPL47, E2F3, INTS14, WAC, OTX2, NAA30, DROSHA, C17orf75, MAPK1IP1L, SCNM1, ZNF143, LRRC37B, CREBBP, UBAP2L, NGRN, PDCD6IP, HSD17B12, MRM3, NDUFAF7, HNRNPA1, TRAPPC13,
EHMT2, BSG, MRPL48, NDUFB11, AIFM1, LCE1F, ANKRD11, COA5, SLC2A1, MEN1, HBS1L, FH, UBA6, COASY, CNTN1, UNC119, MRE11, RGL4, XRCC4, MYO1H, RRN3, CD86, CEP55, ERCC4, PTP4A1,
NDUFA6, UGT1A5, SLC30A9, MGAT4A, HSPA14, LIG1, TIMM8A, RPL15, HYDIN, BPNT1, MED19, VDAC3, PRUNE1, PTCD1, RAD18, MRPL40, MRPL13, BLTP2, RPL7L1, SCG5, USP12, RPUSD4, DYNLT1, PRPF39, DDX50,
UQCRQ, SMARCC1, METTL17, NRBF2, RPP25L, ATP5PF, KMT2A, EARS2, NSUN4, UBE3D, ZFP69, CCDC148, WARS2, RPL35A, INTS15, SEPSECS, COX6B1, BRCA1, HJV, MTIF2, MRPS27, MRPS28, MIXL1, MED7, MED15,
CCDC43, GLMN, YME1L1, WFDC9, MRPS30, EAF1, MRPL22, MIEF1, GABARAP, CCDC66, CLK2, PCGF1, BRAP, NDUFAF4, WDR73, CARM1, DDX28, PIK3CA, ARF6, OTUD4, MRPL51, ISYNA1, SLIRP, DIP2B, ORC3,
MRPL58, SSBP3, KMT5B, MRPS26, ENSA, RPL36A, KLF16, NDUFA5, PGAP6, EIF5B, GPI, RCN2, BTBD7, NXT1, MRPS18C, LHX4, H1-2, RPS10, TCERG1, NSMCE1, EZH2, CIT, NDUFA8, CLCC1, EDC4,
FCGR1A, CTXN1, CYP3A43, PARS2, RANBP1, SNRPD3, MRPL11, ZZZ3, PDZD4, SNX6, USP15, PIGY, REXO2, RPS2, NME6, BNIP3, NSRP1, MICOS10, GFM2, MRPL12, CENPO, GATB, SOX2, MRPS25, THAP5,
SCAF1, ISL2, SMURF2, VTN, PIK3CB, ALDH9A1, VPS4A, RILP, MDM2, USP18, NDUFB1, SELENOK, ATP5MK, BNIP2, MRPL3, TSLIG3B, SSBP1, MRPL18, TAFAZZIN, NUDT17, STN1, BTAF1, MRPL42, CHCHD3, DDX17,
MRPL46, DCP2, POT1, RXYLT1, MTRF1L, ICE2, METTL23, HK2, MPV17L2, CEP135, BARD1, DAZL, SLC16A1, CCNYL1, CCDC93, SPEF2, NARS2, BSN, RSPH9, SLC25A40, CMC1, ALOX5, LDB1, UQCR11, POC1B,
RTRAF, FARS2, WDR36, SUCLA2, TRMT11, MIX23, NME2, SCGB2A1, ALDOC, ACAP2, SPOP, ARL1, NIPBL, COX5B, AVPR1A, MTFMT, MRPS6, GMNN, CRYGD, RPSA, CPAP, MRPS2, ZNF43, CTSK, SPRR1B,
EXOC2, NDUFA2, YJEFN3, HMCN1, INTS10, EIF4ENIF1, RBM7, LCE2C, COQ2, ARNT, ARHGAP11A, TEX19, MRPL44, BIRC6, TUFM, PRORP, LARS2, PIGW, ATAD5, RNF40, HEXIM1, STK3, C1QBP, NFATC2IP, MRPS35,
MRPL19, SCARF1, SMG8, CNGA1, WDR70, TAF11, ZNF658, RPL21, ADNP2, WDR48, MRPS31, RAB21, MRPL24, MIMS1, KRTAP21-1, EGR2, TUBE1, MRPL28, NDUFV1, PRR3, NDUFA13, ME1, RNF11, NUCKS1, MRPL23,
UBE2V1, PRKRIP1, ADAP2, MRPL30, RPL13A, MBTPS2, PSTK, AMPD1, PDSS1, TMEM167A, SPAG5, LENG1, NSMCE4A
